# cell migration involved in gastrulation

Organism: Rattus norvegicus
Source: Gene Ontology annotations
Aspect: biological process
Evidence codes: IEA electronic annotation; ISO sequence orthology; ISS sequence or structural similarity

The migration of individual cells within the blastocyst to help establish the multi-layered body plan of the organism (gastrulation). For example, the migration of cells from the surface to the interior of the embryo (ingression).

Genes annotated directly (4):
- Gpc3 (glypican 3): involved in, ISS
- Lrp5 (LDL receptor related protein 5): acts upstream of or within, ISO | involved in, IEA
- Lrp6 (LDL receptor related protein 6): acts upstream of or within, ISO | involved in, IEA
- Megf8 (multiple EGF-like-domains 8): involved in, ISO

Genes annotated directly: acts upstream of or within, ISO (8):
- Amot (angiomotin)
- Cer1 (cerberus 1, DAN family BMP antagonist)
- Lefty1 (left right determination factor 1)
- Mixl1 (Mix paired-like homeobox 1)
- Nckap1 (NCK-associated protein 1)
- Nodal (nodal growth differentiation factor)
- Ric8a (RIC8 guanine nucleotide exchange factor A)
- Sox17 (SRY-box transcription factor 17)

Further genes annotated to more specific terms (5):
Apela, Epb41l5, Tbxt, Crb2, Fgf8

Identifier: GO:0042074
Parent terms: is a ameboidal-type cell migration; part of gastrulation
Child terms with annotated genes: mesoderm migration involved in gastrulation (3); ingression involved in gastrulation with mouth forming second (1); cell migration involved in mesendoderm migration (1)
